Organism: Homo sapiens
Source: Enrichr library DepMap WG CRISPR Screens Broad CellLines 2019
Set type: genes whose CRISPR knockout reduces the fitness of a cancer cell line
Resource: https://depmap.org/

Genes (360):
ABCB10, ABCD4, ABT1, ACLY, ACOT12, ADAT3, AHCYL1, AJUBA, AKR7A3, ALX3, ANKRD39, ANP32E, ANXA9, ARF1, ARHGAP11A, ARHGAP11B, ARMC5, ARMC6, ARPC2, ASIP, ASPM, ASS1, ATIC, ATP1B3, ATP2B1,
ATP5F1A, ATP5MC1, ATP5PB, ATRN, BAK1, BBLN, BICDL2, BIRC6, BPTF, BRD8, BTAF1, CAB39, CAD, CAND1, CARS2, CBLN1, CCDC142, CCDC144A, CCDC144NL, CCDC6, CCDC78, CCNB1IP1, CCNE1, CCNF, CD101,
CD2BP2, CDC25B, CDH24, CDK4, CEP55, CHCHD3, CHCHD5, CHD1, CHLSN, CHTF18, CLCC1, CMIP, COA6, COCH, COG6, COG7, COX10, COX11, COXFA4, CRACDL, CSH2, CTC1, CTDNEP1, CUL7, CWC25,
CYFIP1, CYP4F11, DARS2, DAXX, DCAF15, DCAF4, DCPS, DDA1, DDI2, DDN, DDX19B, DDX39B, DERL2, DET1, DHFR2, DLST, DMRTA2, DNM1, DPH1, DPH2, DPPA2, DPPA3, DPPA5, DSCC1, DUSP22,
DYNC1LI2, EAPP, EEF1E1, EIF2AK4, ELMO2, ENSA, EPC2, ERP44, ESPN, EXOC2, FAHD2A, FASN, FBXO28, FBXW11, FCGR1BP, FH, FLII, FOXL2, FPGS, FSAF1, FZR1, GABPB1, GART, GEMIN2, GGCX,
GGT1, GOLGA6L10, GOLGA6L6, GOLGA8N, GOLGA8R, GON4L, GOT2, GPATCH1, GPHRA, GPR45, GPR61, GSTM3, GTF2H2, H2AC14, H2AC18, H2BC10, H2BC15, H2BC18, H2BC3, H3C1, H4C12, HAO2, HERC2, HNRNPUL2, HS6ST1,
HSD11B1L, IDH3A, IGSF3, IPO5, IPPK, ISYNA1, ITGAV, ITPA, JAK1, KCNA10, KEAP1, KIAA1143, KIF2C, KPNA2, KRAS, LAMTOR1, LDB1, LIMS1, LIN52, LRRC1, LSM10, LST1, LTB4R2, LYZL4, MAD2L1BP,
MAP2K3, MAP3K2, MAPK14, MAPKAP1, MAPRE1, MARCHF5, MDH2, MED15, MGAT1, MGRN1, MICOS13, MINDY1, MMACHC, MPHOSPH6, MRPL22, MRPL23, MRPL30, MRPL37, MRPL46, MRPL47, MRPS2, MSRB1, MTHFD1, MTMR3, MTR,
MYH7B, MZF1, NABP2, NCOA4, NDUFA10, NDUFB3, NDUFB7, NDUFS1, NEK6, NEMF, NGDN, NGF, NGLY1, NIPBL, NME6, NPIPA5, NPIPB5, NPM3, NSUN4, NUDT16L1, NUP37, NUP50, OGDH, OR2A1, OR4M2,
OR4N2, OR4N4, OST4, OVCA2, OXSM, PABIR1, PAGR1, PAICS, PAXIP1, PDCD6IP, PDCL3, PDGFRA, PFAS, PFDN4, PIK3CA, PIP5K1A, PMM2, PNISR, PNRC2, POLG, POLQ, POTEH, POTEI, PPIAL4D, PPM1J,
PRODH, PRPF39, PSAT1, PTCD1, PTDSS1, PTP4A2, QRICH1, RAB10, RAB4A, RAB7A, RABL2A, RAC3, RANBP1, RBIS, RBM34, RBPJL, RBSN, REXO2, RFFL, RGPD4, RHOF, RNASE13, RNF123, RPIA, RPL13A,
RPP25L, RPUSD3, RPUSD4, RRAGA, RSAD1, SCNM1, SCPEP1, SCRN2, SEPHS1, SHMT1, SLC20A1, SLC25A1, SLC25A25, SLC2A1, SLC35A1, SLC39A10, SLC4A5, SLC4A7, SLC7A1, SLX9, SMARCA4, SMARCA5, SMIM7, SNAP29, SNRPB2,
SPAG5, SPDYE1, SPNS1, SRD5A3, SSBP4, STAMBP, STN1, STRA13, STRN3, STT3B, STXBP1, SUCO, SYT15, TADA1, TAF13, TBC1D28, TBC1D29P, TEKT4, TLCD1, TMEM127, TMEM161B, TMEM82, TNS3, TRAF7, TRIM37,
TRIM43, TRIP12, TRIP13, TRMT6, TRMT61A, TRNAU1AP, TSC2, TSC22D2, TUBA3D, TUBA4A, TUBB4B, TVP23C, UBE2C, UBE2S, UBIAD1, UCN, UMPS, UQCR10, UTP6, VPS16, VPS39, VPS45, WARS2, WBP1L, WDR48,
WDR54, WHAMM, XRCC1, YJEFN3, YPEL1, ZNF133, ZNF174, ZNF335, ZNF506, ZNF514

Set: HMC-1-8
